Relations of Homo sapiens FAM118B in curated interaction databases, through Pathway Commons

FAM118B interacts with ARMT1 (BioGRID) [PMID 33961781]; BAG5 (IntAct/BioGRID) [PMID 25416956]; BSG (IntAct/BioGRID) [PMID 26186194, 28514442, 33961781]; CCDC102A (BioGRID) [PMID 33961781]; CCL22 (IntAct/BioGRID) [PMID 28514442, 33961781]; CD80 (BioGRID) [PMID 33961781]; CEP126 (IntAct/BioGRID) [PMID 21900206]; CEP70 (IntAct/BioGRID) [PMID 21900206]; CHODL (BioGRID) [PMID 33961781]; CLYBL (BioGRID) [PMID 33961781]; COG4 (BioGRID) [PMID 35831314]; CTDSP1 (IntAct/BioGRID) [PMID 26186194, 28514442, 33961781]; CTSB (IntAct/BioGRID) [PMID 21900206]; CYRIB (BioGRID) [PMID 33961781]; DECR1 (IntAct/BioGRID) [PMID 28514442, 33961781]; DFFA (BioGRID) [PMID 35831314]; EPHA3 (IntAct/BioGRID) [PMID 28514442]; EPHA4 (IntAct/BioGRID) [PMID 28514442, 33961781]; FAM118A (IntAct/BioGRID) [PMID 25416956, 32296183]; FAM174A (IntAct/BioGRID) [PMID 28514442, 33961781]; FAM20C (IntAct/BioGRID) [PMID 21900206]; FAS (IntAct/BioGRID) [PMID 26186194, 28514442, 33961781]; FCER1A (BioGRID) [PMID 33961781]; FKBP6 (IntAct/BioGRID) [PMID 26186194, 28514442, 33961781]; GALNT10 (BioGRID) [PMID 33961781].
FAM118B interacts with GLMP (IntAct/BioGRID) [PMID 28514442, 33961781]; GNB2 (IntAct/BioGRID) [PMID 21900206]; H2AC21 (BioGRID) [PMID 33961781]; HNRNPCL1 (BioGRID) [PMID 33961781]; ICAM1 (IntAct/BioGRID) [PMID 28514442, 33961781]; ING5 (IntAct/BioGRID) [PMID 21900206]; IQCF1 (IntAct/BioGRID) [PMID 28514442]; ITFG1 (IntAct/BioGRID) [PMID 21900206]; KCNJ6 (IntAct/BioGRID) [PMID 28514442, 33961781]; KIR2DS5 (BioGRID) [PMID 33961781]; LAGE3 (BioGRID) [PMID 33961781]; LAMP2 (IntAct/BioGRID) [PMID 28514442, 33961781]; LMNA (BioGRID) [PMID 35831314]; MAD1L1 (BioGRID) [PMID 35831314]; MCM3AP (IntAct/BioGRID) [PMID 21900206]; MED31 (IntAct/BioGRID) [PMID 21900206]; MUC20 (IntAct/BioGRID) [PMID 28514442, 33961781]; NDC80 (BioGRID) [PMID 35831314]; NDUFA4 (BioGRID) [PMID 33961781]; NGEF (IntAct/BioGRID) [PMID 21900206]; NPTN (BioGRID) [PMID 33961781]; OSTM1 (BioGRID) [PMID 33961781]; PDCD10 (IntAct/BioGRID) [PMID 32296183]; PIAS2 (IntAct/BioGRID) [PMID 32296183]; PTH1R (IntAct/BioGRID) [PMID 26186194, 28514442].
FAM118B interacts with QARS1 (IntAct/BioGRID) [PMID 21900206]; RAD54L2 (IntAct/BioGRID) [PMID 32296183]; RASGRP2 (IntAct/HPRD) [PMID 16169070]; RBM48 (IntAct/BioGRID) [PMID 21900206]; RNF8 (IntAct) [PMID 32296183]; SCN2B (IntAct/BioGRID) [PMID 26186194, 28514442, 33961781]; SDCBP (IntAct/BioGRID) [PMID 25416956]; SEC24A (BioGRID) [PMID 35831314]; SEMA5B (IntAct/BioGRID) [PMID 21900206]; SETDB1 (IntAct/BioGRID) [PMID 21900206]; SHC1 (IntAct/BioGRID) [PMID 21900206]; SPAG11A (BioGRID) [PMID 33961781]; SPRED1 (IntAct/BioGRID) [PMID 21900206]; SSRP1 (BioGRID) [PMID 33961781]; SUMO1 (IntAct/BioGRID) [PMID 25416956]; SUMO1P1 (IntAct/BioGRID) [PMID 25416956]; TMEM9 (BioGRID) [PMID 33961781]; TMSB4X (IntAct/BioGRID) [PMID 21900206]; TOMM22 (BioGRID) [PMID 33961781]; TOMM40 (BioGRID) [PMID 33961781]; TRAV20 (BioGRID) [PMID 33961781]; TRIM67 (BioGRID) [PMID 36215168]; VAPB (IntAct/BioGRID) [PMID 26186194, 28514442, 33961781]; VIM (IntAct/BioGRID) [PMID 21900206]; WDR36 (BioGRID) [PMID 33961781].
FAM118B interacts with ZMPSTE24 (BioGRID) [PMID 33961781]; ZNF235 (IntAct/BioGRID) [PMID 21900206]; ZNF746 (IntAct/BioGRID) [PMID 21900206].